Drug targets in DrugBank (Homo sapiens), target genes, then the drug

ESRRG, SMO, ESRRA, ESRRB: Halcinonide
ESRRG, NR3C1, ESRRA, ESRRB: Loteprednol etabonate
ESRRG, NR3C1, ESRRA, ESRRB: Medrysone
ESRRG, NR3C1, ESRRA, ESRRB: Prednicarbate
ESRRG, SHBG, KCNH2, EBP, NR1I2, PRKCA, MAPK8, ESR1, AR, ESR2: Tamoxifen
ESRRG, GSTP1, PPARG, ACSL4, PPARA, PPARD, ESRRA, SLC29A1, SERPINE1: Troglitazone
ESRRG, NR3C1, ESRRA, ESRRB: Ulobetasol
ESRRG: p-Cumylphenol
EXTL2, GALE, UAP1, MGAT1: Uridine-Diphosphate-N-Acetylglucosamine
EZH1, EZH2: Tazemetostat
EZH2: CPI-1205
EZH2: PF-06821497
F10: 1-[[(1E)-2-(4-CHLOROPHENYL)ETHENYL]SULFONYL]-4-[[1-(4-PYRIDINYL)-4-PIPERIDINYL]METHYL]PIPERAZINE
F10: 1-{2-[(4-CHLOROPHENYL)AMINO]-2-OXOETHYL}-N-(1-ISOPROPYLPIPERIDIN-4-YL)-1H-INDOLE-2-CARBOXAMIDE
F10: 2-({4-[(5-CHLORO-1H-INDOL-2-YL)SULFONYL]PIPERAZIN-1-YL}CARBONYL)THIENO[3,2-B]PYRIDINE 4-OXIDE
F10: 3-({4-[(6-CHLORO-1-BENZOTHIEN-2-YL)SULFONYL]-2-OXOPIPERAZIN-1-YL}METHYL)BENZENECARBOXIMIDAMIDE
F10: 4-({4-[(6-CHLORO-1-BENZOTHIEN-2-YL)SULFONYL]-2-OXOPIPERAZIN-1-YL}METHYL)BENZENECARBOXIMIDAMIDE
F10: 4-[(5-CHLOROINDOL-2-YL)SULFONYL]-2-(2-METHYLPROPYL)-1-[[5-(PYRIDIN-4-YL)PYRIMIDIN-2-YL]CARBONYL]PIPERAZINE
F10: 4-[[(1E)-2-(4-CHLOROPHENYL)ETHENYL]SULFONYL]-1-[[1-(4-PYRIDINYL)-4-PIPERIDINYL]METHYL]PIPERAZINONE
F10: 4-{[(E)-2-(5-CHLOROTHIEN-2-YL)VINYL]SULFONYL}-1-(1H-PYRROLO[3,2-C]PYRIDIN-2-YLMETHYL)PIPERAZIN-2-ONE
F10: 5-(5-CHLORO-2-THIENYL)-N-{(3S)-1-[(1S)-1-METHYL-2-MORPHOLIN-4-YL-2-OXOETHYL]-2-OXOPYRROLIDIN-3-YL}-1H-1,2,4-TRIAZOLE-3-SULFONAMIDE
F10: 5-CHLORO-N-((1R,2S)-2-(4-(2-OXOPYRIDIN-1(2H)-YL)BENZAMIDO) CYCLOPENTYL)THIOPHENE-2-CARBOXAMIDE
F10: 5-CHLORO-N-(2-(4-(2-OXOPYRIDIN-1(2H)-YL)BENZAMIDO)ETHYL)THIOPHENE-2-CARBOXAMIDE
F10: 5-CHLORO-N-{(3S)-1-[(1S)-1-METHYL-2-MORPHOLIN-4-YL-2-OXOETHYL]-2-OXOPYRROLIDIN-3-YL}-1-BENZOTHIOPHENE-2-SULFONAMIDE
F10: 5-CHLORO-THIOPHENE-2-CARBOXYLIC ACID ((3S,4S)-4-FLUORO- 1-{[2-FLUORO-4-(2-OXO-2H-PYRIDIN-1-YL)-PHENYLCARBAMOYL]-METHYL}-PYRROLIDIN-3-YL)-AMIDE
F10: 5-Chloro-N-{(3S)-1-[(2S)-1-(4-morpholinyl)-1-oxo-2-propanyl]-2-oxo-3-pyrrolidinyl}-1H-indole-2-sulfonamide
F10: 5-Chloro-thiophene-2-carboxylic acid ((3S,4S)-1-{[2-fluoro-4-(2-oxo-2H-pyridin-1-yl)-phenylcarbamoyl]-methyl}-4-hydroxy-pyrrolidin-3-yl)-amide
F10: 5-chloro-N-[(3R)-1-(2-{[2-fluoro-4-(2-oxopyridin-1(2H)-yl)phenyl]amino}-2-oxoethyl)pyrrolidin-3-yl]thiophene-2-carboxamide
F10: 6-CHLORO-N-{(3S)-1-[(1S)-1-METHYL-2-(4-MORPHOLINYL)-2-OXO ETHYL]-2-OXO-3-PYRROLIDINYL}-2-NAPHTHALENESULFONAMIDE
F10: 6-CHLORO-N-{(3S)-1-[(1S)-1-METHYL-2-MORPHOLIN-4-YL-2-OXOETHYL]-2-OXOPYRROLIDIN-3-YL}-1-BENZOTHIOPHENE-2-SULFONAMIDE
F10: Albutrepenonacog alfa
F10: Apixaban
F10: Betrixaban
F10: Darexaban
F10: Edoxaban
F10: Eribaxaban
F10: Idraparinux
F10: LY-517717
F10: Letaxaban
F10: N-((1R,2R)-2-(5-CHLORO-1H-INDOLE-2-CARBOXAMIDO)CYCLOHEXYL)-5-METHYL-4,5,6,7-TETRAHYDROTHIAZOLO[5,4-C]PYRIDINE-2-CARBOXAMIDE
